# Tcf3 (transcription factor 3)

Organism: Mus musculus
Source: RegNetwork

Targets (117):
- Ascl1 (achaete-scute family bHLH transcription factor 1)
- Ascl3 (achaete-scute family bHLH transcription factor 3)
- Bhlhe41 (basic helix-loop-helix family, member e41)
- Brca1 (breast cancer 1, early onset)
- Cdh1 (cadherin 1)
- Cers2 (ceramide synthase 2)
- Chd4 (chromodomain helicase DNA binding protein 4)
- Ciita (class II transactivator)
- Crebbp (CREB binding protein)
- Dact2 (dishevelled-binding antagonist of beta-catenin 2)
- Ddx5 (DEAD box helicase 5)
- Dnmt1 (DNA methyltransferase 1)
- Eef1b2 (eukaryotic translation elongation factor 1 beta 2)
- Eif3g (eukaryotic translation initiation factor 3, subunit G)
- Eif4a1 (eukaryotic translation initiation factor 4A1)
- Eif4a2 (eukaryotic translation initiation factor 4A2)
- Elavl2 (ELAV like RNA binding protein 2)
- Ep300 (E1A binding protein p300)
- Ercc8 (excision repaiross-complementing rodent repair deficiency, complementation group 8)
- Ferd3l (Fer3 like bHLH transcription factor)
- Foxp1 (forkhead box P1)
- Gfi1 (growth factor independent 1 transcription repressor)
- H2ac21 (H2A clustered histone 21)
- H2ac25 (H2A clustered histone 25)
- H4c12 (H4 clustered histone 12)
- H4c14 (H4 clustered histone 14)
- H4c3 (H4 clustered histone 3)
- H4c8 (H4 clustered histone 8)
- Hand1 (heart and neural crest derivatives expressed 1)
- Hand2 (heart and neural crest derivatives expressed 2)
- Id2 (inhibitor of DNA binding 2)
- Id3 (inhibitor of DNA binding 3)
- Ikbkg (inhibitor of kappaB kinase gamma)
- Ivns1abp (influenza virus NS1A binding protein)
- Jade1 (jade family PHD finger 1)
- LOC100044900
- Lsm2 (LSM2 homolog, U6 small nuclear RNA and mRNA degradation associated)
- Lyl1 (lymphoblastomic leukemia 1)
- Mapk11 (mitogen-activated protein kinase 11)
- Mapk12 (mitogen-activated protein kinase 12)
- Mapk14 (mitogen-activated protein kinase 14)
- Med16 (mediator complex subunit 16)
- Meis2 (Meis homeobox 2)
- Mir451a (microRNA 451a)
- Mir709 (microRNA 709)
- Myf5 (myogenic factor 5)
- Myf6 (myogenic factor 6)
- Myod1 (myogenic differentiation 1)
- Myog (myogenin)
- Mysm1 (myb-like, SWIRM and MPN domains 1)
- Ncapd2 (non-SMC condensin I complex, subunit D2)
- Ncapg (non-SMC condensin I complex, subunit G)
- Neurog2 (neurogenin 2)
- Nono (non-POU-domain-containing, octamer binding protein)
- Npm1 (nucleophosmin 1)
- Nucleolin (nucleolin multifunctional protein)
- Olig1 (oligodendrocyte transcription factor 1)
- Olig2 (oligodendrocyte transcription factor 2)
- Pak2 (p21 (RAC1) activated kinase 2)
- Papolb (poly (A) polymerase beta (testis specific))
- Park7 (Parkinson disease (autosomal recessive, early onset) 7)
- Pbx4 (pre B cell leukemia homeobox 4)
- Pcna (proliferating cell nuclear antigen)
- Pdcd6 (programmed cell death 6)
- Pdlim4 (PDZ and LIM domain 4)
- Phf2 (PHD finger protein 2)
- Phlda1 (pleckstrin homology like domain, family A, member 1)
- Pitx1 (paired-like homeodomain transcription factor 1)
- Polr1a (polymerase (RNA) I polypeptide A)
- Prpf31 (pre-mRNA processing factor 31)
- Prpf8 (pre-mRNA processing factor 8)
- Psmd11 (proteasome (prosome, macropain) 26S subunit, non-ATPase, 11)
- Psmd13 (proteasome (prosome, macropain) 26S subunit, non-ATPase, 13)
- Psmd2 (proteasome (prosome, macropain) 26S subunit, non-ATPase, 2)
- Psme3 (proteaseome (prosome, macropain) activator subunit 3 (PA28 gamma, Ki))
- Rai14 (retinoic acid induced 14)
- Ralgapa1 (Ral GTPase activating protein, alpha subunit 1)
- Rbbp4 (retinoblastoma binding protein 4, chromatin remodeling factor)
- Rbbp7 (retinoblastoma binding protein 7, chromatin remodeling factor)
- Rfc3 (replication factor C (activator 1) 3)
- Rfx4 (regulatory factor X, 4 (influences HLA class II expression))
- Rnf14 (ring finger protein 14)
- Rpl27a (ribosomal protein L27A)
- Rpl4 (ribosomal protein L4)
- Rpl7a (ribosomal protein L7A)
- Rps3 (ribosomal protein S3)
- Rpsa (ribosomal protein SA)
- Sf3b3 (splicing factor 3b, subunit 3)
- Sfn (stratifin)
- Skp1 (S-phase kinase-associated protein 1)
- Smarca4 (SWI/SNF related, matrix associated, actin dependent regulator of chromatin, subfamily a, member 4)
- Smarce1 (SWI/SNF related BAF chromatin remodeling complex subunit E1)
- Sowahc (sosondowah ankyrin repeat domain family member C)
- Srsf1 (serine and arginine-rich splicing factor 1)
- Stip1 (stress-induced phosphoprotein 1)
- Stub1 (STIP1 homology and U-Box containing protein 1)
- Sub1 (SUB1 homolog, transcriptional regulator)
- Taf15 (TATA-box binding protein associated factor 15)
- Taf1b (TATA-box binding protein associated factor, RNA polymerase I, B)
- Tal1 (T cell acute lymphocytic leukemia 1)
- Tcf12 (transcription factor 12)
- Tcf21 (transcription factor 21)
- Tcf3 (transcription factor 3)
- Tcf4 (transcription factor 4)
- Tle6 (transducin-like enhancer of split 6)
- Trim27 (tripartite motif-containing 27)
- Trip4 (thyroid hormone receptor interactor 4)
- Tsc22d3 (TSC22 domain family, member 3)
- Ubb (ubiquitin B)
- Ubc (ubiquitin C)
- Ube2i (ubiquitin-conjugating enzyme E2I)
- Ube2n (ubiquitin-conjugating enzyme E2N)
- Ywhaq (tyrosine 3-monooxygenase/tryptophan 5-monooxygenase activation protein theta)
- Zdhhc15 (zinc finger, DHHC domain containing 15)
- Zdhhc6 (zinc finger, DHHC domain containing 6)
- Zfp277 (zinc finger protein 277)
- Zfp292 (zinc finger protein 292)
